IC261
Homo sapiens, Probes & Drugs

Targets (22):
- ALDH1A1 (aldehyde dehydrogenase 1 family member A1): biochemical pActivity 4.5
- BLM (BLM RecQ like helicase): biochemical pActivity 4.8
- CHRM1 (cholinergic receptor muscarinic 1): biochemical pActivity 5.55
- CSNK1A1 (casein kinase 1 alpha 1): inhibitor
- CSNK1D (casein kinase 1 delta): biochemical pActivity 6.0
- CSNK1E (casein kinase 1 epsilon): inhibitor; biochemical pActivity 6.0
- CYP1A2 (cytochrome P450 family 1 subfamily A member 2): biochemical pActivity 6.3
- CYP2C19 (cytochrome P450 family 2 subfamily C member 19): biochemical pActivity 4.5
- CYP2C9 (cytochrome P450 family 2 subfamily C member 9): biochemical pActivity 4.6
- CYP3A4 (cytochrome P450 family 3 subfamily A member 4): biochemical pActivity 5.6
- FTL (ferritin light chain): biochemical pActivity 4.5
- GMNN (geminin DNA replication inhibitor): biochemical pActivity 5.15
- HIF1A (hypoxia inducible factor 1 subunit alpha): biochemical pActivity 7.3
- HPGD (15-hydroxyprostaglandin dehydrogenase): biochemical pActivity 4.7
- LEF: biochemical pActivity 4.9
- LMNA (lamin A/C): biochemical pActivity 5.05
- MAPK1 (mitogen-activated protein kinase 1): biochemical pActivity 4.9
- MAPT (microtubule associated protein tau): biochemical pActivity 4.85
- NFO: biochemical pActivity 4.35
- PMP22 (peripheral myelin protein 22): biochemical pActivity 4.82
- THPO (thrombopoietin): biochemical pActivity 5.1
- TP53 (tumor protein p53): biochemical pActivity 4.95
